# enterocyte differentiation

Organism: Danio rerio
Source: FishEnrichr library Phenotype GeneRIF Predicted zscore
Set type: genes predicted for the term from their co-expression with genes already linked to it

Genes (53):
clcn2b tm4sf5 slc34a2a crb3a apoc1 st3gal7 onecutl fgf19 slc26a2 gamt f10 dio1 soat2 hsd17b4 sdc2 esr2b slc2a2 cat met shbg gpx4a cdo1 erbb3a klf9 leg1.1
aldh8a1 leg1.2 myo1b lgr4 tm4sf4 erbb3b slco1d1 pllp cldn15lb ttpa cobl ldb2a agt angptl6 cd36 hnf1ba rdh1 lrp5 cyp3a65 dio2 rbp4 fabp2 anxa4 myo5b igf1
ihha esr2a hamp
